Organism: Homo sapiens
Source: KEA3, PhosphoSitePlus 2021 library
Content: substrates from PhosphoSitePlus

Substrates (48):
STOML2, IRS1, AQP9, RPS6KB2, KLF10, CASP9, GSK3B, NUMB, PLA2G4A, NCF1, NCOA3, MYH10, ADD2, SP1, BAX, CTNNB1, OCLN, HMGB1, PHGDH, NR1H4, SNAI1, MAPT, TRAF2, YAP1, ADD1,
NREP, PTEN, STK11, MARK3, EPHA2, RELA, AGER, PPP1R14A, CHAT, IKBKB, BLVRA, NR0B2, PIAS4, GEM, PARD6A, ADARB1, SMARCD3, MARK2, NFE2L2, RND3, WWC1, HABP4, MAP1LC3B

Kinase: PRKCZ (protein kinase C zeta)
